Organism: Sus scrofa
Source: Gene Ontology annotations
Aspect: molecular function
Evidence codes: IEA electronic annotation

Genes annotated directly (2):
- AOX2 (aldehyde oxidase 2): enables, IEA
- AOX1 (aldehyde oxidase 1): enables, IEA

Further genes annotated to more specific terms (1):
- XDH (xanthine dehydrogenase)

GO term: oxidoreductase activity, acting on CH or CH2 groups, oxygen as acceptor
Catalysis of an oxidation-reduction (redox) reaction in which a CH2 group acts as a hydrogen or electron donor and reduces an oxygen molecule.
Identifier: GO:0016727
Parent terms: is a oxidoreductase activity, acting on CH or CH2 groups
Child terms with annotated genes: xanthine oxidase activity (1); hypoxanthine oxidase activity (1)
